Kinase: EPHA3 (EPH receptor A3)
Species: Homo sapiens
Database: KEA3, PIPs library
Content: binding partners predicted by PIPs

Interacting proteins (5):
RIN1, MATK, CP, ITIH3, EFNA1
